NVS-PI3-4
Homo sapiens, Probes & Drugs

Targets (5):
- PI4KB (phosphatidylinositol 4-kinase beta): biochemical pActivity 6.62
- PIK3CA (phosphatidylinositol-4,5-bisphosphate 3-kinase catalytic subunit alpha): biochemical pActivity 5.72
- PIK3CG (phosphatidylinositol-4,5-bisphosphate 3-kinase catalytic subunit gamma): biochemical pActivity 7.06
- PIK3CD (phosphatidylinositol-4,5-bisphosphate 3-kinase catalytic subunit delta): biochemical pActivity 6.13
- PIK3CB (phosphatidylinositol-4,5-bisphosphate 3-kinase catalytic subunit beta): biochemical pActivity 6.6
